# MP_DECREASED_CIRCULATING_INTERFERON_ALPHA_LEVEL

Organism: Mus musculus
Source: MSigDB 2026.2.Mm, Mammalian Phenotype Ontology

reduction in the amount in the blood of one of the type I interferons produced by peripheral blood leukocytes or lymphoblastoid cells that has antiviral activity and activates natural killer cells and B cells

Members (14):
Flt3 Zdhhc1 Sting1 Trim65 Mavs Klra17 Siglech Cgas Tlr7 Pacsin1 Rsad2 Ifnb1 Hcfc2 Usp18

Exact source: MP:0008574
